# receptor internalization (GO:0031623)

Organism: Danio rerio
Source: FishEnrichr library GO Biological Process 2018
Set type: genes annotated to a Gene Ontology biological process

Genes (19):
- cacng7b (calcium voltage-gated channel auxiliary subunit gamma 7b)
- cacng3b (calcium voltage-gated channel auxiliary subunit gamma 3b)
- dnm2a (dynamin 2a)
- ramp2 (receptor (G protein-coupled) activity modifying protein 2)
- ramp1 (receptor activity modifying protein 1)
- cacng2a (calcium voltage-gated channel auxiliary subunit gamma 2a)
- cacng7a (calcium voltage-gated channel auxiliary subunit gamma 7a)
- dnm3a (dynamin 3a)
- cacng3a (calcium voltage-gated channel auxiliary subunit gamma 3a)
- cacng2b (calcium voltage-gated channel auxiliary subunit gamma 2b)
- cacng4b (calcium voltage-gated channel auxiliary subunit gamma 4b)
- cacng4a (calcium voltage-gated channel auxiliary subunit gamma 4a)
- cacng5b (calcium voltage-gated channel auxiliary subunit gamma 5b)
- dnm1b (dynamin 1b)
- si:ch73-193i22
- cacng5a (calcium voltage-gated channel auxiliary subunit gamma 5a)
- cacng8a (calcium voltage-gated channel auxiliary subunit gamma 8a)
- dnm1a (dynamin 1a)
- cacng8b (calcium voltage-gated channel auxiliary subunit gamma 8b)
